Disease: benign familial infantile seizures 2
Species: Rattus norvegicus
Database: Alliance of Genome Resources disease annotations
Description: A benign familial infantile epilepsy that is characterized by afebrile partial complex or generalized tonic-clonic seizures occurring between 3 and 12 months of age with a good response to medication and no neurologic sequelae and that has material basis in mutation in the PRRT2 gene on chromosome 16p11.
Identifier: DOID:0081115
Synonyms: Benign Familial Infantile Convulsions 2; BFIC2; BFIS2
Parent terms: is a autosomal dominant disease; is a benign familial infantile epilepsy
Evidence codes: IEA electronic annotation

Associated genes (1):
- Prrt2 (proline-rich transmembrane protein 2): implicated via orthology, IEA based on PRRT2 (Hsa)
